# mitochondrial transmembrane transport

Organism: Sus scrofa
Source: Gene Ontology annotations
Aspect: biological process
Evidence codes: IBA biological aspect of ancestor; IEA electronic annotation; ISS sequence or structural similarity

The process in which a solute is transported from one side of a membrane to the other into, out of or within a mitochondrion.

Genes annotated directly (1):
- UCP2 (uncoupling protein 2): involved in, IBA; IEA; ISS

Genes annotated directly: involved in, IBA (6):
A0A8W4FG15, SFXN4, UCP3, VDAC1, VDAC2, VDAC3

Genes annotated directly: involved in, IEA (4):
- SFXN2 (sideroflexin 2)
- SFXN3 (sideroflexin 3)
- SLC25A39 (solute carrier family 25 member 39)
- SLC25A40 (solute carrier family 25 member 40)

Further genes annotated to more specific terms (34):
- LOC100513346
- TOMM20L (translocase of outer mitochondrial membrane 20 like)
- TOMM22 (translocase of outer mitochondrial membrane 22)
- HSPA4 (heat shock protein family A (Hsp70) member 4)
- GRPEL2 (GrpE like 2, mitochondrial)
- MPC1L (mitochondrial pyruvate carrier 1 like)
- SLC25A15 (solute carrier family 25 member 15)
- TIMM21 (translocase of inner mitochondrial membrane 21)
- TOMM20 (translocase of outer mitochondrial membrane 20)
- TIMM44 (translocase of inner mitochondrial membrane 44)
- SLC25A20 (solute carrier family 25 member 20)
- TIMM23 (translocase of inner mitochondrial membrane 23)
- MPC2 (mitochondrial pyruvate carrier 2)
- A0A8W4F8N9
- CPT2 (carnitine palmitoyltransferase 2)
- DNAJC19 (DnaJ heat shock protein family (Hsp40) member C19)
- DNAJC15 (DnaJ heat shock protein family (Hsp40) member C15)
- TOMM34 (translocase of outer mitochondrial membrane 34)
- A0A287AD92
- TIMM50 (translocase of inner mitochondrial membrane 50)
- CPT1B (carnitine palmitoyltransferase 1B)
- TOMM70 (translocase of outer mitochondrial membrane 70)
- SLC25A38 (solute carrier family 25 member 38)
- TIMM17B (translocase of inner mitochondrial membrane 17B)
- MPC1 (mitochondrial pyruvate carrier 1)
- ABCB10 (ATP binding cassette subfamily B member 10)
- I3LDV8
- ROMO1 (reactive oxygen species modulator 1)
- TIMM17A (translocase of inner mitochondrial membrane 17A)
- TOMM40 (translocase of outer mitochondrial membrane 40)
- TOMM40L (translocase of outer mitochondrial membrane 40 like)
- TOMM7 (translocase of outer mitochondrial membrane 7)
- DNLZ (DNL-type zinc finger)
- SFXN1 (sideroflexin 1)

Identifier: GO:1990542
Parent terms: is a mitochondrial transport; is a transmembrane transport
Child terms with annotated genes: carnitine shuttle (3); import into the mitochondrion (31); export from the mitochondrion (1); mitochondrial L-ornithine transmembrane transport (1)
